Organism: Homo sapiens
Source: Gene Ontology annotations
Aspect: biological process
Evidence codes: IBA biological aspect of ancestor; IDA direct assay; IEA electronic annotation; IMP mutant phenotype; ISS sequence or structural similarity; NAS non-traceable author statement; TAS traceable author statement

Genes annotated directly (43):
- ATXN3 (ataxin 3): involved in, TAS PMID:10915768
- BRCA2: involved in, IMP PMID:16845393
- CCNH (cyclin H): involved in, NAS PMID:22572993
- CDK7 (cyclin dependent kinase 7): involved in, NAS PMID:22572993
- CETN2 (centrin 2): involved in, IDA PMID:11279143; IDA PMID:15964821; IBA
- COMMD1 (copper metabolism domain containing 1): involved in, IMP PMID:23144634
- CUL4A (cullin 4A): involved in, NAS PMID:22118460
- CUL4B (cullin 4B): involved in, NAS PMID:22118460
- DDB1 (damage specific DNA binding protein 1): involved in, NAS PMID:22118460; TAS PMID:8407967
- DDB2 (damage specific DNA binding protein 2): involved in, IDA PMID:19109893; TAS PMID:8407967; ISS PMID:33937266
- ERCC1: acts upstream of or within, IDA PMID:3290851 | involved in, IDA PMID:22547097; IMP PMID:7657672; IBA; IEA
- ERCC2: involved in, NAS PMID:2184031; NAS PMID:22572993; IMP PMID:8692841; IEA; 1 more
- ERCC3: involved in, IMP PMID:17466626; IMP PMID:17509950; NAS PMID:22572993; IMP PMID:8692841; 1 more
- ERCC4: acts upstream of or within, IDA PMID:10644440 | involved in, IDA PMID:10413517; IMP PMID:11790111; IMP PMID:14728600; IDA PMID:22547097; 2 more
- ERCC5: involved in, IDA PMID:11259578; IDA PMID:32522879; IDA PMID:32821917; IMP PMID:7657672; 4 more
- ERCC8: involved in, NAS PMID:22118460
- FAN1 (FANCD2 and FANCI associated nuclease 1): involved in, IDA PMID:20603015; IMP PMID:20603016; IDA PMID:25430771
- GTF2H1 (general transcription factor IIH subunit 1): involved in, NAS PMID:22572993; IEA; IBA
- GTF2H2 (general transcription factor IIH subunit 2): involved in, NAS PMID:22572993; IEA; IBA
- GTF2H2C (GTF2H2 family member C): involved in, IEA; IBA
- GTF2H3 (general transcription factor IIH subunit 3): involved in, NAS PMID:22572993; IEA; IBA
- GTF2H4 (general transcription factor IIH subunit 4): involved in, NAS PMID:22572993; IEA; IBA
- GTF2H5 (general transcription factor IIH subunit 5): acts upstream of or within, IMP PMID:23637614 | involved in, NAS PMID:22572993; IEA
- KAT5 (lysine acetyltransferase 5): involved in, IDA PMID:32034146
- MNAT1 (MNAT1 component of CDK activating kinase): involved in, NAS PMID:22572993; IEA
- NTHL1 (nth like DNA glycosylase 1): involved in, IDA PMID:8990169; IBA; IEA
- OGG1 (8-oxoguanine DNA glycosylase): acts upstream of or within, IDA PMID:19506022 | involved in, IEA
- PNKP (polynucleotide kinase 3'-phosphatase): involved in, TAS PMID:10446193
- POLL (DNA polymerase lambda): involved in, IDA PMID:10982892
- RAD23A: involved in, TAS PMID:8808275; IDA PMID:9372924; IEA
- RAD23B: involved in, IDA PMID:11279143; IDA PMID:19941824; IDA PMID:8168482; TAS PMID:8168482; 2 more
- RBX1 (ring-box 1): involved in, NAS PMID:22118460
- RPA1 (replication protein A1): involved in, IMP PMID:9430682; NAS PMID:9430682; IBA
- RPA2 (replication protein A2): involved in, IMP PMID:9430682; NAS PMID:9430682; IBA; IEA
- RPA3 (replication protein A3): involved in, IMP PMID:9430682; NAS PMID:9430682; IBA
- RPA4 (replication protein A4): involved in, IDA PMID:19996105; IBA; IEA
- SIRT1 (sirtuin 1): involved in, IDA PMID:32034146
- SLC30A9 (solute carrier family 30 member 9): involved in, TAS PMID:17349999
- SLX4 (SLX4 structure-specific endonuclease subunit): involved in, IMP PMID:19596236
- TP53 (tumor protein p53): involved in, IMP PMID:7663514
- USP44 (ubiquitin specific peptidase 44): involved in, ISS PMID:33937266
- XPA: involved in, IMP PMID:21148310; IEA
- XPC: involved in, TAS PMID:10873465; IDA PMID:11259578; IDA PMID:11279143; IDA PMID:19941824; 5 more

Genes annotated directly: involved in, IBA (5):
FANCC, BIVM, HUS1B, BRIP1, HUS1

Shown not to apply (1):
- POLA1 (DNA polymerase alpha 1, catalytic subunit): involved in, IMP PMID:1508673

Complexes and other annotated entities (7):
- CRL4-ERCC8 E3 ubiquitin ligase complex, CUL4A variant: involved in, NAS PMID:22118460
- CRL4-ERCC8 E3 ubiquitin ligase complex, CUL4B variant: involved in, NAS PMID:22118460
- General transcription factor TFIIH complex: involved in, NAS PMID:22572993
- SAGA complex, KAT2A variant: involved in, IMP PMID:11564863
- Replication protein A complex, RPA2 variant: involved in, NAS PMID:9430682
- XPC complex, RAD23B variant: involved in, IDA PMID:11279143
- ERCC1-XPF endonuclease complex: involved in, IDA PMID:22547097

Further genes annotated to more specific terms (14):
XAB2, ERCC6, WHR1, UVSSA, POLE, USP7, USP45, POLD3, RNF111, LIG4, ELOF1, POLR2I, POLK, POLD1

GO term: nucleotide-excision repair
A DNA repair process in which a small region of the strand surrounding the damage is removed from the DNA helix as an oligonucleotide. The small gap left in the DNA helix is filled in by the sequential action of DNA polymerase and DNA ligase. Nucleotide excision repair recognizes a wide range of substrates, including damage caused by UV irradiation (pyrimidine dimers and 6-4 photoproducts) and chemicals (intrastrand cross-links and bulky adducts).
Identifier: GO:0006289
Synonyms: NER; pyrimidine-dimer repair, DNA damage excision
Parent terms: is a DNA repair
Child terms with annotated genes: nucleotide-excision repair, DNA damage recognition (1); pyrimidine dimer repair by nucleotide-excision repair (1); transcription-coupled nucleotide-excision repair (12); nucleotide-excision repair, preincision complex assembly (1); nucleotide-excision repair, DNA gap filling (5); global genome nucleotide-excision repair (2); nucleotide-excision repair involved in interstrand cross-link repair (2)
